Organism: Homo sapiens
Source: Harmonizome dataset CCLE Cell Line Gene Mutation Profiles
Set type: cell line
Association: gene-cell line associations by mutation of gene in cell line
Measurement: gene mutation by hybrid capture sequencing

Genes (120):
- AAK1 (AP2 associated kinase 1)
- ADAM28 (ADAM metallopeptidase domain 28)
- ADGRG4 (adhesion G protein-coupled receptor G4)
- AKAP12 (A-kinase anchoring protein 12)
- ALPK1 (alpha kinase 1)
- ATF1 (activating transcription factor 1)
- AURKC (aurora kinase C)
- BCR (BCR activator of RhoGEF and GTPase)
- BMPR2 (bone morphogenetic protein receptor type 2)
- CACNB2 (calcium voltage-gated channel auxiliary subunit beta 2)
- CAD (carbamoyl-phosphate synthetase 2, aspartate transcarbamylase, and dihydroorotase)
- CAMK2D (calcium/calmodulin dependent protein kinase II delta)
- CDKN2C (cyclin dependent kinase inhibitor 2C)
- CEP43 (centrosomal protein 43)
- CLK1 (CDC like kinase 1)
- CLTCL1 (clathrin heavy chain like 1)
- CREB3L2 (cAMP responsive element binding protein 3 like 2)
- CTBP2 (C-terminal binding protein 2)
- DACH1 (dachshund family transcription factor 1)
- DFFB (DNA fragmentation factor subunit beta)
- DYRK1A (dual specificity tyrosine phosphorylation regulated kinase 1A)
- EIF4E (eukaryotic translation initiation factor 4E)
- ELF4 (E74 like ETS transcription factor 4)
- EPHB6 (EPH receptor B6)
- ERBB2 (erb-b2 receptor tyrosine kinase 2)
- ETV1 (ETS variant transcription factor 1)
- FLI1 (Fli-1 proto-oncogene, ETS transcription factor)
- FN1 (fibronectin 1)
- FOXP1 (forkhead box P1)
- FZD1 (frizzled class receptor 1)
- GLI3 (GLI family zinc finger 3)
- GRAMD1B (GRAM domain containing 1B)
- GRIA3 (glutamate ionotropic receptor AMPA type subunit 3)
- GRK6 (G protein-coupled receptor kinase 6)
- GTSE1 (G2 and S-phase expressed 1)
- GUCY2C (guanylate cyclase 2C)
- HDLBP (high density lipoprotein binding protein)
- HGF (hepatocyte growth factor)
- HIF1A (hypoxia inducible factor 1 subunit alpha)
- HSP90AA1 (heat shock protein 90 alpha family class A member 1)
- ILK (integrin linked kinase)
- ITPR2 (inositol 1,4,5-trisphosphate receptor type 2)
- JAG1 (jagged canonical Notch ligand 1)
- KAT6B (lysine acetyltransferase 6B)
- KDM5A (lysine demethylase 5A)
- LATS2 (large tumor suppressor kinase 2)
- LRP6 (LDL receptor related protein 6)
- LRRK2 (leucine rich repeat kinase 2)
- MAML3 (mastermind like transcriptional coactivator 3)
- MAP3K1 (mitogen-activated protein kinase kinase kinase 1)
- MAP3K4 (mitogen-activated protein kinase kinase kinase 4)
- MAP3K5 (mitogen-activated protein kinase kinase kinase 5)
- MAP4K3 (mitogen-activated protein kinase kinase kinase kinase 3)
- MAPK1 (mitogen-activated protein kinase 1)
- MAPK12 (mitogen-activated protein kinase 12)
- MAPK9 (mitogen-activated protein kinase 9)
- MCM3AP-AS1 (MCM3AP antisense RNA 1)
- MGA (MAX dimerization protein MGA)
- MIEN1 (migration and invasion enhancer 1)
- MLF1 (myeloid leukemia factor 1)
- MLLT6 (MLLT6, PHD finger containing)
- MRTFA (myocardin related transcription factor A)
- MYLK (myosin light chain kinase)
- NACA (nascent polypeptide associated complex subunit alpha)
- NCAM1 (neural cell adhesion molecule 1)
- NCOA3 (nuclear receptor coactivator 3)
- NF2 (NF2, moesin-ezrin-radixin like (MERLIN) tumor suppressor)
- NPM1 (nucleophosmin 1)
- NR1H2 (nuclear receptor subfamily 1 group H member 2)
- OBSCN (obscurin, cytoskeletal calmodulin and titin-interacting RhoGEF)
- PARP9 (poly(ADP-ribose) polymerase family member 9)
- PAX3 (paired box 3)
- PCM1 (pericentriolar material 1)
- PDK2 (pyruvate dehydrogenase kinase 2)
- PDK4 (pyruvate dehydrogenase kinase 4)
- PDZRN4 (PDZ domain containing ring finger 4)
- PI4K2B (phosphatidylinositol 4-kinase type 2 beta)
- PIGU (phosphatidylinositol glycan anchor biosynthesis class U)
- PIK3C2A (phosphatidylinositol-4-phosphate 3-kinase catalytic subunit type 2 alpha)
- PLCG1 (phospholipase C gamma 1)
- PLK2 (polo like kinase 2)
- PML (PML nuclear body scaffold)
- PPM1E (protein phosphatase, Mg2+/Mn2+ dependent 1E)
- PRKD3 (protein kinase D3)
- PRKDC (protein kinase, DNA-activated, catalytic subunit)
- PTCH1 (patched 1)
- RB1 (RB transcriptional corepressor 1)
- RBPJ (recombination signal binding protein for immunoglobulin kappa J region)
- RECQL4 (RecQ like helicase 4)
- RIOK1 (RIO kinase 1)
- RPS6KB1 (ribosomal protein S6 kinase B1)
- RUNX1T1 (RUNX1 partner transcriptional co-repressor 1)
- SCYL3 (SCY1 like pseudokinase 3)
- SDCCAG8 (SHH signaling and ciliogenesis regulator SDCCAG8)
- SDHC (succinate dehydrogenase complex subunit C)
- SP140 (SP140 nuclear body protein)
- STAT5B (signal transducer and activator of transcription 5B)
- STK31 (serine/threonine kinase 31)
- TEC (tec protein tyrosine kinase)
- TEX14 (testis expressed 14, intercellular bridge forming factor)
- TG (thyroglobulin)
- TGFB2 (transforming growth factor beta 2)
- TIAM1 (TIAM Rac1 associated GEF 1)
- TIE1 (tyrosine kinase with immunoglobulin like and EGF like domains 1)
- TLK1 (tousled like kinase 1)
- TNFAIP3 (TNF alpha induced protein 3)
- TNRC6B (trinucleotide repeat containing adaptor 6B)
- TP53 (tumor protein p53)
- TP63 (tumor protein p63)
- TRIM33 (tripartite motif containing 33)
- TRPM8 (transient receptor potential cation channel subfamily M member 8)
- TRPS1 (transcriptional repressor GATA binding 1)
- TSSK1B (testis specific serine kinase 1B)
- TSSK4 (testis specific serine kinase 4)
- TTN (titin)
- TWF1 (twinfilin actin binding protein 1)
- ULK2 (unc-51 like autophagy activating kinase 2)
- URB2 (URB2 ribosome biogenesis homolog)
- VEGFC (vascular endothelial growth factor C)
- VPS13B (vacuolar protein sorting 13 homolog B)

Set: 5637
